Organism: Homo sapiens
Source: Human Phenotype Ontology gene annotations

Genes with this phenotype in their diseases (3):
- HOXA13 (homeobox A13): hand-foot-genital syndrome (OMIM:140000)
- MAP3K7 (mitogen-activated protein kinase kinase kinase 7): cardiospondylocarpofacial syndrome (OMIM:157800)
- PTH1R (parathyroid hormone 1 receptor): Eiken syndrome (OMIM:600002, 1/1)

Further genes annotated to more specific terms (17):
BMPR1B, COG4, CPLX1, CTBP1, ERI1, FGFRL1, GDF5, KCNH1, LETM1, NKX3-2, NPR3, NSD2, PCNT, RAB23, RPS6KA3, SALL1, WHCR

Phenotype: Pseudoepiphyses
Identifier: HP:0010584
Parent terms: is a Abnormal epiphysis morphology
Child terms with annotated genes: Pseudoepiphyses of hand bones (17)
